Osteoporosis-pseudoglioma syndrome
Homo sapiens, Enrichr library Rare Diseases GeneRIF ARCHS4 Predictions

Set type: genes associated with a disease
Resource: https://www.ncbi.nlm.nih.gov/gene/about-generif

Genes (200):
HSPG2, FBN1, ADAM9, ACTN1, LAMC1, SCARF2, CTHRC1, MVP, GAA, CREB3L1, EHD2, IGFBP6, ITGB5, SYDE1, CCN2, LMNA, BCAR1, CAPN2, ACTN4, PTK7, ADAM15, FKBP10, SCAF1, IL13RA1, SNX33,
PRRX2, MRGPRF, MYH9, NRP1, MAN1B1, COL16A1, CDC42EP1, IGFBP4, APLP2, ARHGEF17, FLNB, NAGLU, COL4A2, NECTIN2, LAMB1, SLC39A13, LTBP3, TMEM184B, EFEMP2, KIRREL1, PLOD1, EXT1, ADCY6, MYOF, ANKRD52,
SLC12A4, PARVA, LAMP1, SERPINH1, AKT1, SLC39A7, SURF4, CAV1, LOX, CD151, TTYH3, SH3PXD2A, LMF2, TOR4A, KANK2, PLXND1, IRS1, LRP10, PLOD3, PDGFRB, SPARC, FLNA, CD248, TNFRSF12A, POFUT2,
BMP1, GNG12, TAGLN, LMO7, STC2, COL12A1, INPPL1, COL1A2, ARFGAP1, GANAB, FKBP9, PXN, FRMD6, COL18A1, LOXL1, CHPF2, ZDHHC5, EPHB4, NUCB1, TIMP2, COL6A3, LRP1, NIBAN2, SLC4A2, CDH11,
MEGF6, SLC38A10, ABCD1, NID1, PLXNB2, PIEZO1, COL5A2, LOXL2, CUEDC1, HDLBP, ZNF469, LAMB2, ADGRA2, MGAT4B, TGFB1I1, H6PD, EPS8L2, COL6A2, ENG, PDLIM7, MOGS, VEGFC, NDST1, CAPN1, LASP1,
PGAP6, TRAM2, PXDC1, ECE1, WDR1, AFAP1, GNA11, SLC16A3, MYL9, DAPK3, COL6A1, PLCB3, PNPLA6, KDELR2, TGFBR2, RRAS, EVC, LGALS3BP, CDC42BPB, FBLIM1, TNS3, LTBP2, FSTL1, MXRA8, EMILIN1,
VASN, SDF4, CAVIN1, PCOLCE, PCNX3, AGRN, CRIM1, CNOT12, MMP14, FBLN5, RHOC, ITGB1, TSPAN4, FN1, SEC61A1, INTS1, BCL9L, LAMA4, TLN1, CYB5R3, P4HB, LGALS1, MYO1C, SMTN, PVR,
GAS6, ADAMTS2, SHC1, ZYX, ZC3H7B, TAOK2, PXDN, CKAP4, EPHA2, INF2, RHBDF1, TRIOBP, CTNNA1, CCN1, CHPF, BGN, NCOR2, THBS1, RRBP1, TNRC18, TPM4, NTN4, COL5A1, RCN3, MRC2
